Organism: Rattus norvegicus
Source: Gene Ontology annotations
Aspect: molecular function
Evidence codes: IBA biological aspect of ancestor; IDA direct assay; IEA electronic annotation; IPI physical interaction; ISO sequence orthology; ISS sequence or structural similarity

Genes annotated directly (12):
- Adap1 (ArfGAP with dual PH domains 1): enables, IDA PMID:9748531
- Adap2 (ArfGAP with dual PH domains 2): enables, IDA PMID:12018390; IBA; IEA; ISO
- Arap1 (ArfGAP with RhoGAP domain, ankyrin repeat and PH domain 1): enables, IEA; IBA; ISO
- Hcn1 (hyperpolarization-activated cyclic nucleotide-gated potassium channel 1): enables, IDA PMID:22948144
- Inppl1 (inositol polyphosphate phosphatase-like 1): enables, IDA PMID:12933696
- Jph2 (junctophilin 2): enables, ISS; IEA; ISO
- Myo10 (myosin X): enables, ISS; IBA
- Myo1b (myosin Ib): enables, IDA PMID:20610386
- Npm1 (nucleophosmin 1): enables, IPI with 1-phosphatidyl-1D-myo-inositol 3,4,5-trisphosphate PMID:15893727
- Nrgn (neurogranin): enables, IDA PMID:8995284
- Pard3 (par-3 family cell polarity regulator): enables, IDA PMID:18082612
- Zfyve1 (zinc finger FYVE-type containing 1): enables, IBA; IEA; ISO

Genes annotated directly: enables, ISO (19):
Akt1, Anxa8, Arhgap9, Asap1, Commd1, Dnm1, Fchsd2, Fundc2, Iqgap1, Iqgap2, Irgm, Kif16b, Obscn, Pla2g4e, Plekhb2, Racgap1, Rs1, Washc2c, Zfyve16

Genes annotated directly: enables, IEA; ISO (10):
Btk Arap3 Rag2 Myo1g Arap2 Pirt Dapp1 Fermt2 Hip1r Gbf1

Genes annotated directly: enables, ISS; ISO (5):
- Gab2 (GRB2-associated binding protein 2)
- Ogt (O-linked N-acetylglucosamine (GlcNAc) transferase)
- Mapkap1 (MAPK associated protein 1)
- Phlda3 (pleckstrin homology-like domain, family A, member 3)
- Cyth3 (cytohesin 3)

GO term: phosphatidylinositol-3,4,5-trisphosphate binding
Binding to phosphatidylinositol-3,4,5-trisphosphate, a derivative of phosphatidylinositol in which the inositol ring is phosphorylated at the 3', 4' and 5' positions.
Identifier: GO:0005547
Synonyms: PIP3 binding
Parent terms: is a anion binding; is a phosphatidylinositol phosphate binding
